Organism: Homo sapiens
Source: ChEA3 tissue library, muscle
Content: genes co-expressed with the factor in samples of this tissue

Co-expressed genes (300):
NKX2-8, CRYGD, ZIC5, BARHL2, CKMT1B, NKX2-4, CKMT1A, RPS2, SPDYC, NMU, KLRG2, PRDM13, CAMKV, ZIC2, MNX1, RNF138, HMX2, RBM11, RP5-862P8.2, MAP7D2, CDC25A, EXO1, CDC7, NKX2-2, PARP1,
RRM2P3, MZT1, RFC5, LBR, RPS4X, PLAC1, DUSP9, SLAIN1, RFC3, HMX1, FOXG1, CALCB, RP11-819M15.2, PDX1, AC007919.18, GFI1, RDM1, DMBX1, RADX, SFTA3, NKX2-1, MAGEB2, DHFR, FOXB1, SMIM45,
FANCI, NUP210, YWHAE, DLX4, CDT1, NUP205, PRELID1P1, GLA, IRS4, EN2, HOXD10, E2F6P4, BEX5, RNASEH2A, AP000936.1, NKRF, CDC45, CDC6, RRP1B, HPRT1, MAD2L1, AGK, HMGN2, RP6-24A23.6, AC091654.7,
FOXC1, CRYGFP, ESX1, HMGN1P35, ALG6, NCAPG2, ASF1B, DTL, GLB1L2, SCML2, USP1, NCAPD3, CD19, NUP133, GSTM3P1, SMC1A, MIS18A, BLM, UTF1, SRP9, AD000091.3, MYBL2, NUP62CL, BEND4, ZCCHC12,
SNRPB, TP73, SLC27A2, GLO1, MCM2, DARS2, BCOR, H2BW1, MCM4, DCLRE1A, CLPSL2, RFC2, ZBTB33, FANCA, CSNK1E, RAD54L, PYGL, MAPK8IP2, HAUS6, FANCD2, XRCC6, RUMY4, HNRNPA1, CCT4, PTGES3,
SHISA8, SP9, EEF1G, TIMELESS, COCH, HOXD11, HEY1, PMAIP1, ZWINT, HDAC1, CCDC117, RPL36A, ANKRD34B, ZIC3, RP11-423H2.1, CDK2, PCNA, CARMIL3, RPSA, E2F2, SYNGR4, FOXRED2, RAB6D, CDCA5, MYT1,
PRPS1, GINS1, BORA, RP11-889L3.4, RP11-746P2.3, GMNN, MCM3, HOXB9, CBY2, INTS14, LARGE2, FEN1, C1QBP, TICRR, ESPL1, RUMY2, CDK1, SLC35B4, GEMIN4, PSPC1P2, RAC3, HMGN2P6, GLDC, MCM10, FBXO5,
ERCC6L, HBQ1, SERBP1, ERO1B, THOC3, CKS1BP3, EDARADD, RAD51AP1, DONSON, RRM1, RPL39, TOMM20, RBBP7, PRSS16, CDCA7, CDX2, POLA2, NCAPH, PRR14, GRK6, SPINK2, SEPTIN3, CASP2, SCML1, RHOV,
POU3F2, SNX10, RHBDL3, NEMP1, HMGN1, RHOXF1P3, TMEM106C, CA8, ZNF24, GRID2IP, ARF1, CNOT6, GTPBP3, PPP1R8, RPRD1A, HNRNPA2B1, JPT2, PKMYT1, PRSS30P, UPF3B, GPR27, MCM6, RPL4, RP5-1009N12.1, GPR180,
CENPH, FAM199X, RPL7A, MCM7, SSRP1, LMX1B, RPA2, NUCKS1, RUMY1, GART, TCOF1, HMGN2P31, GLS2, NDC1, PRC1, PHGDH, RNF40, MAP7, ARHGAP19, FANCG, DDX12P, MSH2, EME1, C9orf40, RP11-599J14.2,
RBBP4, CSE1L, NUP160, RPL8, NEIL3, RP11-665C16.8, HNRNPA1P26, BIRC5, TROAP, FIGNL1, MAGEB18, SLC18B1, DSN1, PRIM1, MTFR2, UBA2, NUSAP1, GAL, OLIG2, HOXA5, FAM89A, SASS6, DEPDC1, EMX1, F12,
NT5C3B, RECQL4, CCSAP, KRT222, CITED1, BRCA1, TUBA1B, TAF5L, SFXN1, RMI2, GPRASP2, FBL, TUBG1, GPR160, INTS7, BEX2, PAX9, HMGN2P18, AURKB, PKN3, HASPIN, PABIR2, RP11-22B23.1, DIS3, LIG1

Transcription factor: HOXD13 (homeobox D13)
